contractile ring contraction
Bos taurus, Gene Ontology annotations

The process of an actomyosin ring getting smaller in diameter.

Identifier: GO:0036213
Synonyms: contractile ring constriction
Parent terms: is a cytokinetic process; part of cytoskeleton-dependent cytokinesis
Aspect: biological process
Evidence codes: IEA electronic annotation

Genes annotated directly (1):
- LUZP1 (leucine zipper protein 1): involved in, IEA
